acquired angioedema
Saccharomyces cerevisiae S288C, Alliance of Genome Resources disease annotations

An angioedema that is characterized by an acquired deficiency of (C1-INH) caused by either consumption or inactivation.

Identifier: DOID:0080941
Synonyms: AEACEI; angioedema induced by ACE inhibitors
Parent terms: is a angioedema
Evidence codes: IEA electronic annotation

Associated genes (1):
- FRA1 (aminopeptidase P): implicated via orthology, IEA based on XPNPEP2 (Hsa)
